Ganglioside GD1a (d18:1/24:0)
Homo sapiens, Harmonizome dataset HMDB Metabolites of Enzymes

Link: http://www.hmdb.ca/metabolites/HMDB11802
Set type: metabolite
Association: protein-metabolite associations by manual literature curation
Measurement: association by literature curation

Genes (39):
PIGY, CPTP, PIGL, PIGC, CD1B, GLTP, PIGU, GPAA1, PLEKHA8, B3GNT5, PIGT, GBA2, CD1A, PIGV, B3GALT5, LBP, PIGH, PIGA, PIGQ, PLEKHA8P1, PIGB, PIGN, PIGG, CD1C, PIGX,
CD1E, NPC2, PIGP, PIGK, GBGT1, PIGS, GLTPD2, PIGF, GM2A, PIGZ, PIGM, PIGW, CD1D, PIGO
